Fetal Development-L2-Stomach-MUC13 DMBT1 Positive Cells
Homo sapiens, Enrichr library Azimuth 2023

Set type: marker genes of a cell type
Resource: https://azimuth.hubmapconsortium.org/

Genes (9):
ABCC3, CDH17, CEACAM5, FER1L6, HNF4A, HNF4G, KRT20, MUC13, PHGR1
